Organism: Sus scrofa
Source: Gene Ontology annotations
Aspect: cellular component
Evidence codes: IBA biological aspect of ancestor; IEA electronic annotation

Genes annotated directly (2):
- GRAMD1C (GRAM domain containing 1C): is active in, IBA | located in, IEA
- GRAMD1B (GRAM domain containing 1B): is active in, IBA | located in, IEA

Genes annotated directly: located in, IEA (5):
SARAF, OSBPL5, STIMATE, ESYT3, C2CD2L

Genes annotated directly: is active in, IEA (5):
- IQSEC1 (IQ motif and Sec7 domain ArfGEF 1)
- OSBPL3 (oxysterol binding protein like 3)
- OSBPL8 (oxysterol binding protein like 8)
- PITPNM1 (phosphatidylinositol transfer protein membrane associated 1)
- PITPNM2 (phosphatidylinositol transfer protein membrane associated 2)

GO term: endoplasmic reticulum-plasma membrane contact site
A contact site between the endoplasmic reticulum membrane and the plasma membrane, structured by bridging complexes.
Identifier: GO:0140268
Synonyms: endoplasmic reticulum-plasma membrane contact junction; EPCS; ER-plasma membrane contact site; ER-PM contact site
Parent terms: is a organelle membrane contact site
